Exanthema
Homo sapiens, Comparative Toxicogenomics Database

Identifier: MESH:D005076

Marker or mechanism genes (5):
- HLA-B (major histocompatibility complex, class I, B): PMID 20485159
- VWF (von Willebrand factor): PMID 34142820
- LBP (lipopolysaccharide binding protein): PMID 34142820
- MVK (mevalonate kinase): PMID 10369261
- C1QA (complement C1q A chain): PMID 8840296

Therapeutic target genes (1):
- IL1RN (interleukin 1 receptor antagonist): PMID 16096327
